Organism: Mus musculus (genes given as human orthologs)
Source: Harmonizome dataset MPO Gene-Phenotype Associations
Set type: phenotype
Association: gene-phenotype associations from phenotyping studies of knockout mice
Measurement: association by various assays depending on phenotype

Genes (24):
ACVRL1, BRAF, CCM2, CXADR, DLL4, EFNB2, ELP1, EPHB4, FLT4, FURIN, GLI3, HDAC7, HSPG2, MYCN, MYO18B, NR2F2, PIK3CA, PIP5K1C, PTPRB, RBPJ, TBX18, TLL1, WASF2, WNK1

Gene list: abnormal cardinal vein morphology
any structural anomaly of any of the four veins in the developing vertebrate embryo which run along each side of the vertebral column (Mammalian Phenotype Ontology, MP_0004783)
Link: http://www.informatics.jax.org/searches/Phat.cgi?id=MP:0004783
